EBF1 (EBF transcription factor 1)
Homo sapiens, ChEA3, ARCHS4 co-expression library

Content: the 300 genes whose expression follows the factor's most closely across public RNA-seq samples

Co-expressed genes (300):
LHX9, EBF3, NHLH2, TUBA1A, SLC17A6, EBF2, NREP, DCC, TUBB3, STMN2, TUBB2B, NOVA1, CNTN2, GNG2, TAGLN3, NCAM1, INA, MLLT11, ELAVL4, PBX3, P2RX3, PAX5, AUTS2, GAP43, IGFBPL1,
RGMB, PLIN1, THSD7A, CRMP1, ONECUT2, CACNA2D1, STMN1, MSANTD3-TMEFF1, PAN3, POU4F1, ECM2, MAP6, AQP7, RUFY3, ELAVL2, GNG3, MAB21L1, MAP1B, RBFOX2, LEP, STMN4, PKIA, TRARG1, PCBP4, CHRDL1,
RUNX1T1, KIAA0408, BTNL9, ST8SIA2, ITIH5, ADIPOQ, GPD1, ZC2HC1A, AOC3, GPC2, LNPK, FOXP2, NHLH1, PTPRG, SEMA3G, FNBP1L, BASP1, NRN1, ACACB, POU3F2, DPYSL5, PHF21B, TNS1, CADM1, FZD4,
KLF7, PLIN4, MYT1, CEP170, MAP2, SESTD1, SORBS1, CIDEC, SOX11, PALMD, SOX4, SYNE3, NOVA2, CELF4, PBX1, NKAIN1, RBMS3, GREM2, LIPE, TTC3, ELAVL3, CCNI, CD300LG, ADGRL3, NEFM,
SCN3A, VPREB3, GDAP1L1, GPM6A, CCDC3, TMEM169, GSTA4, ZFHX4, DRAXIN, KIDINS220, PGM2L1, KIF5C, REEP1, GPAM, DACH1, MAP3K13, DNTT, TCEAL7, CLASP2, CDK14, DYNC1I2, SCRT2, ATAT1, ZNF608, LPL,
RTN1, ANGPTL2, LAMA4, TRIM36, DCX, TMEFF1, CELF5, KALRN, TMSB15A, BCL7A, DDR2, KCNIP2, RNF150, GRM2, WSB1, ROBO1, NSG1, GYG2, DPYSL4, CRABP1, TMEM35A, ARK2C, ZNF117, XKR7, TMSB10,
FABP4, DPYSL3, POU3F4, VPREB1, H3-3A, GPIHBP1, DNER, COL15A1, ST18, KLC1, TNMD, DPT, TCAF1, CSRNP3, SBK1, RUNDC3B, ZMIZ1, XKR4, BLNK, EGFL6, MAPK8, NEFL, SRRM3, CLASP1, NSG2,
SCARA5, PLXDC1, CCDC184, ARID1B, KLHL35, AKAP6, CIDEA, ADH1B, TNXB, PCOLCE2, ABCA9, PIK3R3, FMO2, JPT1, DRD2, LRRN3, LRRC55, PHLDB1, PPM1L, FZD3, NOL4L, AHCY, FNDC5, AFF3, SCHIP1,
TMEFF2, SIK2, PAK5, PKNOX2, ACTL6B, CHRNB4, BICD1, UCHL1, LRCH2, MDGA1, DAAM1, FHL1, CDK5R1, CD36, SYT4, UBE2E3, C1QL4, FAM13C, PRPH, FAXC, ZNF414, ONECUT3, INSM1, RNF152, TIA1,
DISP3, KLHL13, HDAC2, SLC19A3, NR2F1, SNRPB, SNCG, DGAT2, PPP1R1A, MATCAP1, STX7, MEX3B, PTPRS, PDGFRB, ZNF423, DDAH2, AGAP1, MEIS2, NEGR1, MARCKSL1, TSHZ2, FRMD4A, SLIT3, DPYSL2, PRELID1,
TP53INP1, ZCCHC7, KLLN, CLEC3B, HS3ST5, SSTR2, NDST3, IGHV5-78, IRGQ, REM2, MAPT, PFN1, RPL12, STOX2, SERTAD4, RUFY2, APBB2, RCN2, PCDHGB6, TLCD3B, DCLK1, CLMP, CNTFR, LRRC49, SENP7,
PLEKHA3, CHRNA7, TERF2IP, SSBP2, LMAN2, P4HB, RAB2B, NALF1, TMSB15B, ANK3, CELF3, GTF2IP1, MAPK10, CTNNA2, ZNF736P5Y, SCUBE1, SLC16A7, CD200, NFASC, TUBB2A, DCLK2, MARCHF6, NPR1, SMIM18, NMNAT2
